glyburide
Homo sapiens, DSigDB

Evidence: PubChem bioassay activity

Targets (6):
- CYP2C19 (cytochrome P450 family 2 subfamily C member 19): Potency 10.0 uM
- PPARG (peroxisome proliferator activated receptor gamma)
- CYP2D6 (cytochrome P450 family 2 subfamily D member 6 (gene/pseudogene)): Potency 10.0 uM
- CYP2C9 (cytochrome P450 family 2 subfamily C member 9): Potency 2.5119 uM; Potency 7.9433 uM
- CYP3A4 (cytochrome P450 family 3 subfamily A member 4): Potency 3.9811 uM; Potency 10.0 uM
- ABCB1 (ATP binding cassette subfamily B member 1)
